Organism: Homo sapiens
Source: ChEA3 tissue library, osteoblast
Content: genes co-expressed with the factor in samples of this tissue

Co-expressed genes (300):
TET2, SBNO1, CUL5, OPA1, RLIM, RO60, TMX2P1, ZMYM4, TMTC3, PHF20L1, LRRC58, KLF12, MIB1, ZBTB41, MED13, UBE3A, CSNK1G3, RIF1, TAOK1, RSPRY1, THUMPD1, SKIC3, RANBP2, BTBD7, EXOC5,
LARP1B, ZNF407, RP11-113D6.10, CCDC6, ZBTB24, USP9X, NUFIP2, RICTOR, DIS3, DDX6, MGA, EPC2, ATAD2B, ZNF813, CHD1, STYX, MYO9A, CDC42SE2, ALMS1, GAPVD1, MAPK6, CARNMT1, SLC30A9, LCOR, ZNF148,
MBNL1, ATMIN, TMEM33, TAF2, PYGO1, UFL1, ZNF518B, GAN, PTAR1, TMED8, PIK3C2A, PDS5A, ATG2B, ASCC3, COP1, BNIP2, ZNF587B, PTBP3, WDR7, TRAPPC8, PBRM1, SEC31A, ATXN1, KDM5A, CSDE1,
PDZD8, ARFGEF1, USP24, PARG, ARID2, USP34, PTPN14, DENND1B, RAB3GAP2, ERCC6L2, GPATCH2, ZZZ3, TOPORS, TENT2, ZYG11B, HAPSTR1, REST, DMXL2, RAP2A, PRKAR2A, CPSF2, USP15, ZNF252P, TTC3, DDI2,
INO80D, CEP350, ARMCX5, ARL5A, ZNF845, BCLAF1, TPP2, PAFAH1B2, TDRD3, HOOK3, PUS7L, SMARCAD1, SLC16A7, FOXN2, FOXP1, SRPK2, FRS2, FER, AKAP9, ICE1, LEMD3, LMTK2, IBTK, TRIM33, USP38,
TNKS2, BACH1, TRIP11, CAMK2D, SLC39A9, STRN, MTDH, UBR1, ARHGAP42, RPS6KC1, WASHC4, VCPIP1, ATF2, BIRC6, LTN1, AFF4, HECTD1, ZNF800, PPIP5K2, CHD9, NAA25, RBM12B, LPP, ASH1L, LINS1,
CLTC, ZNF398, GNA13, URI1, TNPO3, MICU3, SATB2, CRYBG3, ZC2HC1A, USF3, ZNF518A, CFAP97, USP45, PPP6R3, LMBR1, SETX, USP47, MTMR9, PANK3, SEC23A, AVL9, SLC30A7, RASAL2, UBE4A, ZNF81,
GRPEL2, DICER1, RNF180, CANX, ZNF480, FNDC3B, IQGAP1, ZCCHC7, TLK2, DGKH, HDLBP, SHPRH, RLF, MAP2K4, UBR5, MYO1E, BRWD1, ZKSCAN2, ENAH, UGGT1, ZNF708, ATL3, AAK1, KLHL8, ARFGEF2,
CAMSAP1, DYRK2, TMED2, FAM114A2, ANKRD26, STAM2, ANKIB1, TMED7, ZBED6, ZBTB10, ZXDB, ZNF236, CSNK1A1, NRIP1, PRR14L, CSNK1G1, ZNF484, PAWR, ZBTB6, SRBD1, SMG1, EPRS1, DOCK1, CLASP2, STXBP5,
NSUN3, TAS2R14, ASAH2B, ZNF782, SLK, ZFP30, MAGI3, CAMSAP2, MSH3, GDAP2, GTF2A1, LNPEP, SLC25A46, EBF1, DIP2B, SHLD2, TULP4, BRAF, KMT2C, NIN, N4BP2, SLFN5, LNX2, TASOR2, DNAJC3,
FRYL, GJA1, RNF169, MORC3, ZNF286A, CCSER2, UBR3, STAG1, DMXL1, MIER1, JAK2, ZBTB33, ZNF221, ATP11C, APC, FBXO30, ZNF652, DYM, MSL2, TARS1, PIKFYVE, PIP4K2A, EPC1, ZNF776, PARN,
DHX29, FAM151B, CEP85L, SLC12A2, NBAS, GNAI3, SLC4A7, TRIM13, MACO1, XPO4, DNAJC13, HMBOX1, CDYL, OSBPL8, AMMECR1, TRIP12, MAN1A2, CHM, ZNF623, PWWP2A, CADPS2, GNG12, ZXDA, CCDC150P1, KIAA0586

Transcription factor: ZNF644 (zinc finger protein 644)
